Disease: Seckel syndrome 1
Species: Rattus norvegicus
Database: Rat Genome Database disease ontology annotations
Description: A Seckel syndrome that has material basis in homozygous or compound heterozygous mutation in the ATR gene on chromosome 3q23.
Identifier: DOID:0070007
Synonyms: microcephalic primordial dwarfism 1; microcephalic primordial dwarfism I; nanocephalic dwarfism; SCKL1; Seckel-type dwarfism
Parent terms: is a Seckel syndrome; is a microcephaly; is a Facies; is a Dwarfism
Evidence codes: ISO sequence orthology

Genes annotated directly (3):
- Atr (ATR checkpoint kinase): ISO from CTD; ISO from OMIM; ISO from ClinVar PMID:15987455; 1 more | susceptibility, ISO PMID:12640452
- Pcnt (pericentrin): ISO from CTD PMID:18157127
- Cep152 (centrosomal protein 152): ISO from CTD PMID:21131973
